# phosphorylase kinase complex

Organism: Rattus norvegicus
Source: Gene Ontology annotations
Aspect: cellular component
Evidence codes: IBA biological aspect of ancestor; IDA direct assay; IEA electronic annotation; ISO sequence orthology; TAS traceable author statement

An enzyme complex that catalyzes the phosphorylation of phosphorylase b to form phosphorylase a.

Genes annotated directly (6):
- Phkg1 (phosphorylase kinase catalytic subunit gamma 1): part of, IDA PMID:3953807; TAS PMID:8419323; IEA; IBA; 1 more
- Phka2 (phosphorylase kinase regulatory subunit alpha 2): part of, IDA PMID:3953807; IEA
- Phkb (phosphorylase kinase regulatory subunit beta): part of, IDA PMID:3953807; IDA PMID:6809757; IEA; ISO
- Phkg2 (phosphorylase kinase catalytic subunit gamma 2): part of, IDA PMID:6809757; IEA; IBA
- AABR07037995.1: part of, IEA
- Phka1 (phosphorylase kinase regulatory subunit alpha 1): part of, IDA PMID:3953807; IBA; IEA; ISO

Identifier: GO:0005964
Parent terms: is a serine/threonine protein kinase complex; part of cytoplasm
